Organism: Homo sapiens
Source: Gene Ontology annotations
Aspect: biological process
Evidence codes: IBA biological aspect of ancestor; IC inferred by curator; IDA direct assay; IEA electronic annotation

Genes annotated directly (3):
- ABCA4 (ATP binding cassette subfamily A member 4): involved in, IEA
- RBP4: involved in, IC PMID:571335; IBA; IEA
- STRA6: involved in, IDA PMID:21901792; IBA

GO term: retinol transport
The directed movement of retinol into, out of or within a cell, or between cells, by means of some agent such as a transporter or pore. Retinol is vitamin A1, 2,6,6-trimethyl-1-(9'-hydroxy-3',7'-dimethylnona-1',3',5',7'-tetraenyl)cyclohex-1-ene, one of the three components that makes up vitamin A.
Identifier: GO:0034633
Synonyms: vitamin A1 transport
Parent terms: is a organic hydroxy compound transport; is a terpenoid transport
